# Anemia, Megaloblastic

Organism: Homo sapiens
Source: Comparative Toxicogenomics Database

Marker or mechanism genes (4):
- TCN2 (transcobalamin 2): PMID 4627864
- MAOB (monoamine oxidase B): PMID 7430361
- TCN1 (transcobalamin 1): PMID 4627864
- DHFR (dihydrofolate reductase): PMID 21310276, 21310277

Identifier: MESH:D000749
